GHITM (Homo sapiens): relations recorded in curated interaction databases

GHITM interacts with ACKR2 (BioGRID) [PMID 33961781]; AGPAT5 (BioGRID) [PMID 33961781]; AGTR1 (IntAct/BioGRID) [PMID 28298427]; ALPI (BioGRID) [PMID 33961781]; ANKLE2 (IntAct/BioGRID) [PMID 28514442, 33961781]; ARF5 (BioGRID) [PMID 33961781]; ARL15 (BioGRID) [PMID 33961781]; ARL8A (BioGRID) [PMID 33961781]; ART1 (BioGRID) [PMID 33961781]; ATP2A3 (BioGRID) [PMID 33961781]; B3GNT3 (BioGRID) [PMID 26186194]; B3GNT7 (BioGRID) [PMID 33961781]; B4GALT3 (BioGRID) [PMID 26186194, 33961781]; BCL2 (BioGRID) [PMID 33961781]; CA14 (BioGRID) [PMID 33961781]; CCDC127 (BioGRID) [PMID 33961781]; CCNB2 (IntAct/BioGRID) [PMID 28514442, 33961781]; CCR4 (IntAct/BioGRID) [PMID 28298427]; CD1B (BioGRID) [PMID 26186194, 33961781]; CD27 (BioGRID) [PMID 33961781]; CD79A (BioGRID) [PMID 33961781]; CDH13 (IntAct/BioGRID) [PMID 28514442]; CHCHD10 (BioGRID) [PMID 27499296]; CHCHD2 (BioGRID) [PMID 27499296]; COPE (BioGRID) [PMID 33961781].
GHITM interacts with CRACR2B (BioGRID) [PMID 26186194]; CTH (IntAct/BioGRID) [PMID 28514442, 33961781]; CYP7B1 (IntAct/BioGRID) [PMID 28514442]; DDRGK1 (BioGRID) [PMID 32807901]; DNAJA3 (BioGRID) [PMID 33957083]; DNAJC30 (BioGRID) [PMID 33957083]; DPEP1 (IntAct/BioGRID) [PMID 28514442, 33961781]; DRD2 (IntAct/BioGRID) [PMID 28298427]; EFNB1 (BioGRID) [PMID 33961781]; EMC2 (BioGRID) [PMID 33961781]; ENTPD2 (BioGRID) [PMID 33961781]; ERGIC2 (BioGRID) [PMID 33961781]; EVA1B (BioGRID) [PMID 33961781]; FAM162A (IntAct/BioGRID) [PMID 28514442, 33961781]; FAM209A (IntAct/BioGRID) [PMID 32296183]; FCGR3B (BioGRID) [PMID 33961781]; FFAR1 (BioGRID) [PMID 33961781]; FNDC4 (IntAct/BioGRID) [PMID 26186194, 28514442, 33961781]; FNDC5 (IntAct/BioGRID) [PMID 28514442]; FXYD3 (IntAct/BioGRID) [PMID 32296183]; GABRE (BioGRID) [PMID 26186194]; GCNT2 (IntAct/BioGRID) [PMID 26186194, 28514442, 33961781]; GK (IntAct/BioGRID) [PMID 28514442, 33961781]; GP5 (BioGRID) [PMID 33961781]; GPR35 (IntAct/BioGRID) [PMID 28298427].
GHITM interacts with GPR37 (IntAct/BioGRID) [PMID 28298427]; HM13 (BioGRID) [PMID 33961781]; HNF4A (BIND) [PMID 14988562]; HSPA5 (IntAct/BioGRID) [PMID 26496610]; HTR2C (IntAct/BioGRID) [PMID 28298427]; HTR4 (IntAct/BioGRID) [PMID 28298427]; IGSF8 (BioGRID) [PMID 33961781]; ILVBL (BioGRID) [PMID 33961781]; IZUMO1 (IntAct/BioGRID) [PMID 28514442, 33961781]; JSRP1 (IntAct/BioGRID) [PMID 32296183]; LAMP2 (IntAct) [PMID 32814053]; LCTL (BioGRID) [PMID 33961781]; LMNA (BioGRID) [PMID 32344865]; LRRC25 (BioGRID) [PMID 33961781]; LRRN1 (IntAct/BioGRID) [PMID 28514442, 33961781]; LRRN4CL (BioGRID) [PMID 33961781]; LYPD3 (IntAct/BioGRID) [PMID 26186194, 28514442, 33961781]; MATN1 (BioGRID) [PMID 33961781]; MDC1 (BioGRID) [PMID 33961781]; MFN2 (IntAct/BioGRID) [PMID 28514442, 33961781]; MFNG (BioGRID) [PMID 33961781]; MPG (BioGRID) [PMID 33961781]; MT-ND4 (BioGRID) [PMID 33961781]; MTFR1L (IntAct/BioGRID) [PMID 28514442, 33961781]; MTX1 (IntAct/BioGRID) [PMID 28514442, 33961781].
GHITM interacts with NAT8B (BioGRID) [PMID 33961781]; NDUFA11 (IntAct/BioGRID) [PMID 24344204]; NDUFA4 (BioGRID) [PMID 27499296]; NRN1 (IntAct/BioGRID) [PMID 28514442]; NT5C3A (IntAct/BioGRID) [PMID 28514442, 33961781]; NT5E (BioGRID) [PMID 26186194]; OPALIN (BioGRID) [PMID 33961781]; ORAI1 (BioGRID) [PMID 33961781]; P2RY2 (BioGRID) [PMID 33961781]; PBXIP1 (BioGRID) [PMID 33961781]; PDE2A (BioGRID) [PMID 33087821]; PGRMC2 (IntAct/BioGRID) [PMID 32296183]; PIANP (IntAct/BioGRID) [PMID 28514442]; PLAAT2 (BioGRID) [PMID 33961781]; PMPCA (IntAct/BioGRID) [PMID 28514442]; POMK (IntAct/BioGRID) [PMID 26186194, 28514442, 32707033, 33961781]; PROM1 (IntAct) [PMID 23084749]; PRPS1L1 (BioGRID) [PMID 33961781]; PTPN1 (IntAct/BioGRID) [PMID 28514442, 28675297, 33961781]; PTPN5 (BioGRID) [PMID 28675297, 33961781]; RAMP2 (BioGRID) [PMID 33961781]; RAMP3 (BioGRID) [PMID 33961781]; RAP1B (BioGRID) [PMID 33961781]; RHOA (BioGRID) [PMID 33961781]; RIOK2 (BioGRID) [PMID 33961781].
GHITM interacts with RNF4 (BioGRID) [PMID 29180619]; S1PR4 (BioGRID) [PMID 33961781]; SAR1B (BioGRID) [PMID 33961781]; SARM1 (IntAct/BioGRID) [PMID 21903422, 28514442, 33961781]; SELENOH (IntAct/BioGRID) [PMID 28514442, 33961781]; SERINC2 (IntAct/BioGRID) [PMID 26186194, 28514442, 33961781]; SFXN1 (BioGRID) [PMID 34079125]; SH3GLB1 (IntAct) [PMID 32814053]; SLC22A1 (BioGRID) [PMID 31318583]; SLC22A9 (IntAct/BioGRID) [PMID 28514442, 33961781]; SLC25A12 (BioGRID) [PMID 32877691]; SLC2A12 (IntAct/BioGRID) [PMID 28514442]; SLC39A4 (BioGRID) [PMID 33961781]; SLC52A2 (BioGRID) [PMID 33961781]; SLC5A4 (BioGRID) [PMID 33961781]; SLC7A1 (IntAct/BioGRID) [PMID 28514442, 33961781]; SLTM (IntAct/BioGRID) [PMID 28514442]; SPPL2B (IntAct/BioGRID) [PMID 28514442, 33961781]; SPRED1 (IntAct) [PMID 32814053]; SYNGR1 (BioGRID) [PMID 33961781]; THY1 (BioGRID) [PMID 33961781]; TMEM171 (BioGRID) [PMID 26186194]; TMEM242 (IntAct/BioGRID) [PMID 32296183]; TMEM63A (IntAct/BioGRID) [PMID 28514442, 33961781]; TOR1B (IntAct/BioGRID) [PMID 26186194, 28514442, 33961781].
GHITM interacts with TP53 (BioGRID) [PMID 32807901]; TPRA1 (IntAct/BioGRID) [PMID 28514442, 33961781]; TRIM67 (BioGRID) [PMID 36215168]; UBE2J1 (BioGRID) [PMID 26186194]; UNK (BioGRID) [PMID 25737280]; UQCC6 (IntAct/BioGRID) [PMID 28514442, 33961781]; VIPR1 (BioGRID) [PMID 33961781]; VIPR2 (BioGRID) [PMID 33961781]; VSIG1 (IntAct/BioGRID) [PMID 28514442, 33961781]; YARS1 (IntAct) [PMID 32814053].